Compound: MRT67307
Species: Homo sapiens
Database: DSigDB
Evidence: kinase inhibitor profiling, MRC panel

Targets (7):
- JAK2 (Janus kinase 2): 14.0% of control activity at 1.00uM
- MAP3K11 (mitogen-activated protein kinase kinase kinase 11): 8.0% of control activity at 1.00uM
- MARK1 (microtubule affinity regulating kinase 1): 9.0% of control activity at 1.00uM
- MARK2 (microtubule affinity regulating kinase 2): 10.0% of control activity at 1.00uM
- MARK3 (microtubule affinity regulating kinase 3): 15.0% of control activity at 0.10uM; 1.0% of control activity at 1.00uM
- NUAK1 (NUAK family kinase 1): 11.0% of control activity at 1.00uM
- TBK1 (TANK binding kinase 1): 12.0% of control activity at 0.10uM; 10.0% of control activity at 1.00uM
